Organism: Danio rerio
Source: ZFIN single-gene phenotypes, by affected structure or process
Aspect: biological process

Genes whose perturbation gives this phenotype (2):
- gars1 (glycyl-tRNA synthetase 1): (disrupted) WT + MO1-gars1 ZDB-PUB-171223-1
- smn1 (survival of motor neuron 1, telomeric): (disrupted) smn1<fh229/fh229> ZDB-PUB-130322-21

Further genes annotated to more specific terms (217):
ache, adcy8, agrn, ahi1, alcamb, aldh1a2, als2b, anos1a, ap1s1, apc, apobec2a, apobec2b, appb, asah1b, ascc1, ascl1a, atl1, atoh7, bdnf, beyo, bln, bluk, boc, boj, brd,
brek, capn1a, ccdc80l1, ccsapb, cdh11, cdh2, cdh4, chd7, chodl, chp1, chrna1, clew, cln3, cnr1, cntn2, col19a1, col4a5, col6a2, col6a3, col6a4a, col6a4b, coro1a, cpsf1, cxcl12a, cxcl12b,
cxcr4b, cyfip2, dagla, dcc, ddl, dhv, disp1, dla, dpysl2b, dpysl3, dusp26, dzip1, emx3, esa, exa, exosc3, exosc8, ext2, extl3, fam53b, fbxo5, fezf2, fgf19, fgf8a, flt4,
fmr1, foxd1, fus, fuzz, fzd3a, gas7a, gdf6a, gle1, gli1, gli2a, gli2b, glrx2, gmds, gna, grna, hnrnpr, isl1a, islr2, ist1, katna1, kctd13, kif15, kif22, kif5aa, kifbp,
kof, l1cama, l1camb, lama1, lamb1a, lamc1, late, lhx2b, loe, lpin1a, mapk3, mapk8ip3, mecp2, med12, mfn2, mib1, mich, mio, mir125b-1, miss, mkn, mmp14a, mmp2, musk, mycbp2,
myf6, ncam1a, ncam1b, ndr2, nedd1, neurog1, nkx2.2a, nos1, notch1a, notum2, nrp1a, nsfa, ntn1a, ntn1b, olfm1a, olfm2a, pax2a, pigk, pink1, pitpnaa, plod3, plxna3, ppp4ca, prdm14, ptch2,
ptprfa, ptprfb, rb1, rbm7, rgd, rgs4, robo2, robo3, rtn4a, rtn4b, rtn4r, scn1bb, scrib, sema3aa, sema3d, sema5a, shha, shir, slbp, slc17a6b, slc33a1, slc35b2, smo, spast, spg11,
srrm4, st8sia2, tard, tardbpb, tbx6, tcf7l1b, tenm4, tlcd3ba, tmem41b, tmem59l, tncb, top2b, tot, tpp1, tppp2, tps, trarg1a, trip4, ttn.2, unm_p32cqeg, unm_tc265y, unm_tc38, unm_tj256, unm_tk48z, unm_tm147z,
unm_tm276y, unm_tm43, unm_tm46z, unm_tp32, unm_tv56, unm_tv59z, unm_tw3z, unm_ty31y, unm_ty6z, unm_ty77z, vangl2, vegfc, walk, washc5, wnt11, woe, zfyve26

Phenotype: axon development
The progression of an axon over time. Covers axonogenesis (de novo generation of an axon) and axon regeneration (regrowth), as well as processes pertaining to the progression of the axon over time (fasciculation and defasciculation).
Identifier: GO:0061564
Parent terms: is a neuron projection development
Child terms with annotated genes: axonogenesis (212); axonal fasciculation (10); axonal defasciculation (2); axon regeneration (3); afferent axon development in lateral line nerve (2)
